Organism: Homo sapiens
Source: Enrichr library PanglaoDB Augmented 2021
Set type: marker genes of a cell type
Resource: https://panglaodb.se/

Genes (136):
- KIF12 (kinesin family member 12)
- PTGER3 (prostaglandin E receptor 3)
- USH1C (USH1 protein network component harmonin)
- PDZRN3 (PDZ domain containing ring finger 3)
- CSRNP3 (cysteine and serine rich nuclear protein 3)
- ACTL6B (actin like 6B)
- KCNT2 (potassium sodium-activated channel subfamily T member 2)
- SMARCA1 (SNF2 related chromatin remodeling ATPase 1)
- GC (GC vitamin D binding protein)
- FNDC4 (fibronectin type III domain containing 4)
- RIMBP2 (RIMS binding protein 2)
- TCEAL7 (transcription elongation factor A like 7)
- SLC38A5 (solute carrier family 38 member 5)
- TMEM47 (transmembrane protein 47)
- CFC1 (cryptic, EGF-CFC family member 1)
- RFX6 (regulatory factor X6)
- NEUROD1 (neuronal differentiation 1)
- PTPRT (protein tyrosine phosphatase receptor type T)
- PRRG2 (proline rich and Gla domain 2)
- RCAN2 (regulator of calcineurin 2)
- MAFB (MAF bZIP transcription factor B)
- TOX3 (TOX high mobility group box family member 3)
- SST (somatostatin)
- RUNX1T1 (RUNX1 partner transcriptional co-repressor 1)
- GCG (glucagon)
- IRX1 (iroquois homeobox 1)
- SLC30A8 (solute carrier family 30 member 8)
- CNGA3 (cyclic nucleotide gated channel subunit alpha 3)
- KCNIP1 (potassium voltage-gated channel interacting protein 1)
- GLP1R (glucagon like peptide 1 receptor)
- KCNK16 (potassium two pore domain channel subfamily K member 16)
- TMEM179 (transmembrane protein 179)
- TSPAN7 (tetraspanin 7)
- INSM1 (INSM transcriptional repressor 1)
- SCG2 (secretogranin II)
- RESP18 (regulated endocrine specific protein 18)
- IGFBP5 (insulin like growth factor binding protein 5)
- RGS4 (regulator of G protein signaling 4)
- CNTN4 (contactin 4)
- SHC2 (SHC adaptor protein 2)
- TTR (transthyretin)
- MAPK10 (mitogen-activated protein kinase 10)
- DDAH1 (dimethylarginine dimethylaminohydrolase 1)
- DPP4 (dipeptidyl peptidase 4)
- FRZB (frizzled related protein)
- SOWAHA (sosondowah ankyrin repeat domain family member A)
- ARX (aristaless related homeobox)
- SNAP25 (synaptosome associated protein 25)
- CAMK2N1 (calcium/calmodulin dependent protein kinase II inhibitor 1)
- RAB3C (RAB3C, member RAS oncogene family)
- CELF3 (CUGBP Elav-like family member 3)
- ABCC8 (ATP binding cassette subfamily C member 8)
- UCP2 (uncoupling protein 2)
- PYY (peptide YY)
- RGS7BP (regulator of G protein signaling 7 binding protein)
- GPC6 (glypican 6)
- TMEM98 (transmembrane protein 98)
- GPR148 (G protein-coupled receptor 148)
- ASXL3 (ASXL transcriptional regulator 3)
- STMN2 (stathmin 2)
- MAGEL2 (MAGE family member L2)
- SH3GL2 (SH3 domain containing GRB2 like 2, endophilin A1)
- AGT (angiotensinogen)
- TRIM2 (tripartite motif containing 2)
- GRIA3 (glutamate ionotropic receptor AMPA type subunit 3)
- FGF14 (fibroblast growth factor 14)
- TM6SF2 (transmembrane 6 superfamily member 2)
- SYT13 (synaptotagmin 13)
- ID4 (inhibitor of DNA binding 4)
- C1QTNF5 (C1q and TNF related 5)
- FAP (fibroblast activation protein alpha)
- INS (insulin)
- POU3F4 (POU class 3 homeobox 4)
- PLCE1 (phospholipase C epsilon 1)
- NKX6-1 (NK6 homeobox 1)
- KLHL41 (kelch like family member 41)
- SEMA6D (semaphorin 6D)
- PHYHIPL (phytanoyl-CoA 2-hydroxylase interacting protein like)
- ST8SIA3 (ST8 alpha-N-acetyl-neuraminide alpha-2,8-sialyltransferase 3)
- GLS (glutaminase)
- PLEKHA6 (pleckstrin homology domain containing A6)
- RAI2 (retinoic acid induced 2)
- FAM13C (family with sequence similarity 13 member C)
- PTPRD (protein tyrosine phosphatase receptor type D)
- TMEM196 (transmembrane protein 196)
- PGR (progesterone receptor)
- SORBS2 (sorbin and SH3 domain containing 2)
- DNALI1 (dynein axonemal light intermediate chain 1)
- CADPS (calcium dependent secretion activator)
- CHGA (chromogranin A)
- UCN3 (urocortin 3)
- CACNA2D1 (calcium voltage-gated channel auxiliary subunit alpha2delta 1)
- SMIM24 (small integral membrane protein 24)
- PKDCC (protein kinase domain containing, cytoplasmic)
- SYT4 (synaptotagmin 4)
- PEMT (phosphatidylethanolamine N-methyltransferase)
- PCSK1 (proprotein convertase subtilisin/kexin type 1)
- DEPP1 (DEPP autophagy regulator 1)
- ADCYAP1 (adenylate cyclase activating polypeptide 1)
- SCGB2A1 (secretoglobin family 2A member 1)
- C2orf72 (chromosome 2 open reading frame 72)
- NOL4 (nucleolar protein 4)
- KCNB2 (potassium voltage-gated channel subfamily B member 2)
- PLPPR4 (phospholipid phosphatase related 4)
- PROX1 (prospero homeobox 1)
- PLPPR1 (phospholipid phosphatase related 1)
- GPR119 (G protein-coupled receptor 119)
- SCGN (secretagogin, EF-hand calcium binding protein)
- PAX6 (paired box 6)
- MAGI1 (membrane associated guanylate kinase, WW and PDZ domain containing 1)
- EDIL3 (EGF like and discoidin domains 3)
- PCSK2 (proprotein convertase subtilisin/kexin type 2)
- PCDH17 (protocadherin 17)
- ALDH1A1 (aldehyde dehydrogenase 1 family member A1)
- HMGCLL1 (3-hydroxy-3-methylglutaryl-CoA lyase like 1)
- PCDHB4 (protocadherin beta 4)
- IRX2 (iroquois homeobox 2)
- LOXL4 (lysyl oxidase like 4)
- LDB2 (LIM domain binding 2)
- NFASC (neurofascin)
- CNTN3 (contactin 3)
- FXYD5 (FXYD domain containing ion transport regulator 5)
- CRYBA2 (crystallin beta A2)
- SSTR1 (somatostatin receptor 1)
- NKX2-2 (NK2 homeobox 2)
- RAMP2 (receptor activity modifying protein 2)
- CHGB (chromogranin B)
- TM4SF4 (transmembrane 4 L six family member 4)
- F10 (coagulation factor X)
- SCG5 (secretogranin V)
- FEV (FEV transcription factor, ETS family member)
- MAP6 (microtubule associated protein 6)
- SYT7 (synaptotagmin 7)
- RAPGEF4 (Rap guanine nucleotide exchange factor 4)
- CPE (carboxypeptidase E)
- DUSP26 (dual specificity phosphatase 26)

Gene set: Alpha Cells
